# MP_INCREASED_PARAMETRIAL_FAT_PAD_WEIGHT

Organism: Mus musculus
Source: MSigDB 2026.2.Mm, Mammalian Phenotype Ontology

greater than average weight of the encapsulated adipose tissue associated with the extension of the subserous coat of the uterus laterally between the layers of the broad ligament

Members (5):
- Tbc1d4 (TBC1 domain family, member 4)
- Cdkn1b (cyclin dependent kinase inhibitor 1B)
- Cdkn1a (cyclin dependent kinase inhibitor 1A)
- Esr1 (estrogen receptor 1 (alpha))
- Adrb3 (adrenergic receptor, beta 3)

Exact source: MP:0009300
